Disease: cardiofaciocutaneous syndrome 4
Species: Homo sapiens
Database: GenCC gene-disease validity submissions
Identifier: MONDO:0014114

Genes (1):
- MAP2K2 (mitogen-activated protein kinase kinase 2): strong (autosomal dominant, Ambry Genetics); strong (autosomal dominant, Genomics England PanelApp) PMID:21396583 PMID:23379592; strong (autosomal dominant, Labcorp Genetics (formerly Invitae)) PMID:18042262; definitive (autosomal dominant, G2P); 1 more
